IFIT5 (Homo sapiens): relations recorded in curated interaction databases

IFIT5 interacts with A2M (IntAct/BioGRID) [PMID 21163940]; ALDH9A1 (BioGRID) [PMID 35831314]; APOE (BioGRID) [PMID 21163940]; ARMC1 (BioGRID) [PMID 35831314]; ATG5 (BioGRID) [PMID 33024031]; CDC37 (IntAct/BioGRID) [PMID 21163940]; CHUK (BioGRID) [PMID 26334375]; CRKL (IntAct/BioGRID) [PMID 28514442, 33961781]; DMD (IntAct/BioGRID) [PMID 28514442, 33961781]; ECSIT (IntAct/BioGRID) [PMID 21163940]; EGFR (BioGRID) [PMID 24797263]; ELAVL1 (BioGRID) [PMID 19322201]; FERMT1 (BioGRID) [PMID 35831314]; GORASP2 (BioGRID) [PMID 35831314]; HULC (BioGRID) [PMID 32572027]; IFIT1 (BioGRID) [PMID 21642987]; IFIT3 (IntAct/BioGRID) [PMID 21163940, 21642987]; IKBKB (BioGRID) [PMID 26334375]; IKBKG (BioGRID) [PMID 26334375]; ISG15 (BioGRID) [PMID 16009940]; KCTD6 (IntAct/BioGRID) [PMID 28514442, 33961781]; LARP7 (BioGRID) [PMID 29845934]; LIN28A (BioGRID) [PMID 24778252]; LONP1 (IntAct/BioGRID) [PMID 21163940]; MAGEL2 (BioGRID) [PMID 34265304].
IFIT5 interacts with MAP3K7 (BioGRID) [PMID 26334375, 35831314]; MAST1 (IntAct/BioGRID) [PMID 21163940]; MED4 (IntAct/BioGRID) [PMID 25281560]; PHLPP1 (BioGRID) [PMID 33397691]; PLEKHA4 (BioGRID) [PMID 31091453]; PRDX2 (IntAct/BioGRID) [PMID 21163940]; PRKN (BioGRID) [PMID 35509820]; PRKRA (BioGRID) [PMID 33961781]; PSEN2 (BioGRID) [PMID 21163940]; PYCARD (BioGRID) [PMID 35831314]; RAD23A (IntAct/BioGRID) [PMID 21163940]; RBMS2 (BioGRID) [PMID 33961781]; RECQL (BioGRID) [PMID 35831314]; RIOK1 (BioGRID) [PMID 21081503]; RNF32 (IntAct/BioGRID) [PMID 21163940]; RNF41 (IntAct/BioGRID) [PMID 28514442, 29560723, 33961781]; RPL13 (BioGRID) [PMID 33961781]; RPL3 (BioGRID) [PMID 33961781]; SARAF (IntAct/HPRD) [PMID 16169070]; SH2D4A (BioGRID) [PMID 35831314]; SOS1 (BioGRID) [PMID 35831314]; SRPK1 (IntAct/BioGRID) [PMID 23602568]; SRPK2 (IntAct/BioGRID) [PMID 23602568]; SSB (BioGRID) [PMID 33961781]; SUPV3L1 (BioGRID) [PMID 35831314].
IFIT5 interacts with TIPARP (BioGRID) [PMID 35439318]; TRIM29 (BioGRID) [PMID 35831314]; TRIM67 (BioGRID) [PMID 36215168]; TSFM (BioGRID) [PMID 35831314]; TTC3 (IntAct) [PMID 35914814]; USP33 (IntAct/BioGRID) [PMID 19615732]; VIRMA (BioGRID) [PMID 29507755]; XRCC6 (BioGRID) [PMID 30585729].